MP:0001525 impaired balance
Mus musculus, Enrichr library MGI Mammalian Phenotype 2017

Set type: genes associated with a phenotype

Genes (100):
Aadat, Aars1, Abca2, Abcd2, Afg3l2, Aga, Ank1, Ank2, Ap1s2, Arsa, Atp2b2, Atp7a, Bdnf, Bloc1s6, Cacna1a, Camk2b, Clp1, Clrn1, Cntnap1, Ctnnb1, Ctsf, Cyba, Dab1, Dlg4, Dscam,
Dst, Epm2a, Ercc6, Espn, Fam20c, Fbxo41, Fgf14, Gas1, Gmfb, Gnas, Grid2, Grin2c, Grm1, Hcn2, Hgs, Hmx2, Hmx3, Hsd17b2, Htt, Ifitm1, Ireb2, Itpr1, Jag1, Kcna1, Kcnj10,
Kcnq1, Kif14, Kif1a, Lama4, Lhfpl5, Lpin2, Ltn1, Lyst, Maoa, Mapt, Psap, Myh10, Myo5a, Myo6, Myo7a, Napa, Ndufs4, Neurod4, Nos1, Nox3, Noxo1, Nr4a3, Otog, Pah, Pcdh15,
Pde10a, Pex2, Pou4f3, Ppp2r5c, Prrt2, Pten, Reln, Robo3, Rora, Sacs, Scn8a, Sgce, Slc12a2, Slc26a4, Sod2, Spg7, Sptbn2, Sptbn4, Srrm4, Tor1a, Trpc3, Ush1c, Vangl2, Vim, Wasf1
